ALVIMOPAN ANHYDROUS
Homo sapiens, DGIdb

Targets (4):
- OPN4 (opsin 4): TTD
- OPRD1 (opioid receptor delta 1): inhibitor; GuideToPharmacology
- OPRK1 (opioid receptor kappa 1): inhibitor; GuideToPharmacology
- OPRM1 (opioid receptor mu 1): inhibitor; ChEMBL, GuideToPharmacology, TEND, TdgClinicalTrial
